FICUS syndrome
Mus musculus, Alliance of Genome Resources disease annotations

An autosomal recessive intellectual developmental disorder characterized by dysmorphic facial features, impaired intellectual development, and multisystem features including cardiovascular, urogenital, skeletal, gastrointestinal, and ophthalmologic abnormalities that has material basis in homozygous mutation in the LSM1 gene on chromosome 8p11.

Identifier: DOID:0070793
Synonyms: facial dysmorphism, impaired intellectual development, and cardiac, urogenital, and skeletal anomalies; FICUS
Parent terms: is a autosomal recessive intellectual developmental disorder; is a bone development disease; is a heart disease; is a Facies; is a Urogenital Abnormalities
Evidence codes: IEA electronic annotation

Associated genes (1):
- Lsm1 (LSM1 homolog, mRNA degradation associated): implicated via orthology, IEA based on LSM1 (Hsa)
